Organism: Xenopus laevis
Source: Alliance of Genome Resources disease annotations
Evidence codes: IEA electronic annotation

Associated genes (1):
- atl3.L (atlastin GTPase 3 L homeolog): implicated via orthology, IEA based on ATL3 (Hsa)

Disease: hereditary sensory neuropathy type 1F
A hereditary sensory and autonomic neuropathy type 1 characterized by distal sensory impairment that appears during the second or third decade of life, resulting in painless ulceration of the feet with poor healing, which can progress to osteomyelitis, bone destruction, and amputation that has material basis in heterozygous mutation in the ATL3 gene on chromosome 11q13.
Identifier: DOID:0070154
Synonyms: hereditary sensory neuropathy type IF; HSN 1F; HSN1F; HSN IF
Parent terms: is a hereditary sensory and autonomic neuropathy type 1
